# deaminase activity

Organism: Homo sapiens
Source: miEAA, miRPathDB GO Molecular function mature

microRNAs (3):
- hsa-miR-519c-3p
- hsa-miR-519a-3p
- hsa-miR-519b-3p
